Organism: Macaca mulatta
Source: Gene Ontology annotations
Aspect: molecular function
Evidence codes: IBA biological aspect of ancestor; IEA electronic annotation

Genes annotated directly (5):
- AADAC (arylacetamide deacetylase): enables, IBA; IEA
- ABHD1 (abhydrolase domain containing 1): enables, IBA
- ABHD2 (abhydrolase domain containing 2, acylglycerol lipase): enables, IBA; IEA
- ABHD3 (abhydrolase domain containing 3, phospholipase): enables, IBA
- CEL (carboxyl ester lipase): enables, IEA

Further genes annotated to more specific terms (1):
SIAE

GO term: acetylesterase activity
Catalysis of the reaction: an acetic ester + H2O = an alcohol + acetate.
Identifier: GO:0008126
Parent terms: is a short-chain carboxylesterase activity
Child terms with annotated genes: sialate O-acetylesterase activity (1)
